# 2',3'-cyclic-nucleotide 3'-phosphodiesterase activity

Organism: Sus scrofa
Source: Gene Ontology annotations
Aspect: molecular function
Evidence codes: IBA biological aspect of ancestor; IEA electronic annotation

Catalysis of the reaction: nucleoside 2',3'-cyclic phosphate + H2O = nucleoside 2'-phosphate.

Genes annotated directly (1):
- CNP (2',3'-cyclic nucleotide 3' phosphodiesterase): enables, IEA; IBA

Identifier: GO:0004113
Synonyms: 2',3'-cyclic nucleotide 3'-phosphodiesterase activity
Parent terms: is a cyclic-nucleotide phosphodiesterase activity
